abnormal number of hindlimb digits
Xenopus laevis, Xenbase phenotype annotations

Any structural anomaly that causes there to be an abnormal number hindlimb digit.

Identifier: XPO:0103613
Synonyms: abnormal number of hindlimb digits; altered number of hindlimb digits

Genes whose perturbation gives this phenotype (2):
- evi5.L (ecotropic viral integration site 5 L homeolog): morpholino injection PMID:36605717
- evi5.S (ecotropic viral integration site 5 S homeolog): morpholino injection PMID:36605717
